Organism: Mus musculus
Source: Mouse Genome Informatics, Mammalian Phenotype annotations of single-gene genotypes

Genes whose perturbation gives this phenotype (20):
- Rbpj (recombination signal binding protein for immunoglobulin kappa J region): Rbpj<tm1Kyo>/Rbpj<tm1Kyo> PMID:15466160
- Arhgef15 (Rho guanine nucleotide exchange factor 15): Arhgef15<tm1(KOMP)Vlcg>/Arhgef15<tm1(KOMP)Vlcg> PMID:22535667
- Nrarp (Notch-regulated ankyrin repeat protein): Nrarp<tm1Vlcg>/Nrarp<tm1Vlcg> PMID:19154719; Nrarp<tm1Vlcg>/Nrarp<+> PMID:19154719
- Lef1 (lymphoid enhancer binding factor 1): Lef1<tm1Rug>/Lef1<tm1Rug> PMID:19154719
- Dll4 (delta like canonical Notch ligand 4): Dll4<tm1Jrt>/Dll4<tm1Jrt> PMID:15466159; Dll4<tm1Grid>/Dll4<+> PMID:15466160; Dll4<tm1Nwg>/Dll4<+> PMID:15520367
- Ptger4 (prostaglandin E receptor 4 (subtype EP4)): Ptger4<tm1Bhk>/Ptger4<tm1Bhk> PMID:9363893
- Mib1 (MIB E3 ubiquitin protein ligase 1): Mib1<tm1Kong>/Mib1<tm1Kong> PMID:16000382
- Ripply3 (ripply transcriptional repressor 3): Ripply3<tm1Sjt>/Ripply3<tm1Sjt> PMID:21177346
- Vegfa (vascular endothelial growth factor A): Vegfa<tm1Pec>/Vegfa<tm1Pec> PMID:12539040; Vegfa<tm4Pec>/Vegfa<tm4Pec> PMID:12539040
- Ptprb (protein tyrosine phosphatase receptor type B): Ptprb<tm1Gdy>/Ptprb<tm1Gdy> PMID:17360632
- Hpgd (hydroxyprostaglandin dehydrogenase 15 (NAD)): Hpgd<tm1Bhk>/Hpgd<tm1Bhk> PMID:11821873
- Ate1 (arginyltransferase 1): Ate1<tm1Avar>/Ate1<tm1Avar> PMID:12098698
- Flna (filamin, alpha): Flna<tm1.2Caw>/Y PMID:17172441
- Map3k7 (mitogen-activated protein kinase kinase kinase 7): Map3k7<Gt(XB444)Byg>/Map3k7<Gt(XB444)Byg> PMID:16556914
- Myh11 (myosin, heavy polypeptide 11, smooth muscle): Myh11<tm1Bdr>/Myh11<tm1Bdr> PMID:10854329
- Tbx4 (T-box 4): Tbx4<tm1Pa>/Tbx4<tm1Pa> PMID:12736212; Tbx4<tm1.1Pa>/Tbx4<tm1.1Pa> PMID:12736212
- Numb (NUMB endocytic adaptor protein): Numb<tm1.1Zili>/Numb<tm1.1Zili> PMID:11412999
- Angpt2 (angiopoietin 2): Angpt2<tm1Gdy>/Angpt2<tm1Gdy> PMID:12361603
- Arid3b (AT-rich interaction domain 3B): Arid3b<tm1Take>/Arid3b<tm1Take> PMID:16530748
- Hif1a (hypoxia inducible factor 1, alpha subunit): Hif1a<tm1Pec>/Hif1a<tm1Pec> PMID:14659802

Further genes annotated to more specific terms (15):
Slco2a1, Ednra, Pcsk5, Matr3, Del(16Dgcr2-Hira)1Rak, Aip, Foxc1, Arnt, Ahr, Rbpms, Ptgs2, Smarca4, Gpc3, Tfap2b, Cacna1c

Phenotype: abnormal vascular regression
premature regression or persistence of vessels programmed to regress and/or loss of vessels not programmed to regress
Identifier: MP:0000364
Synonyms: abnormal apoptosis involved in patterning of blood vessels
Parent terms: is a abnormal apoptosis; is a abnormal developmental vascular remodeling
Child terms with annotated genes: patent ductus arteriosus (14); patent ductus venosus (3)
